# tRNA wobble base cytosine methylation (GO:0002127)

Organism: Mus musculus
Source: miEAA, GO Annotations indirect mature

microRNAs (16):
mmu-miR-1187, mmu-miR-466n-5p, mmu-miR-466l-5p, mmu-miR-466o-5p, mmu-miR-466p-5p, mmu-miR-466d-5p, mmu-miR-466k, mmu-miR-466i-5p, mmu-miR-466b-5p, mmu-miR-466j, mmu-miR-466m-5p, mmu-miR-669m-5p, mmu-miR-466e-5p, mmu-miR-466c-5p, mmu-miR-466h-5p, mmu-miR-466a-5p
